Organism: Homo sapiens
Source: MSigDB 2026.2.Hs, GO biological process

Members (18):
ATF2, GATA6, KCNA5, KLHL41, MEGF10, MEIS2, MIR1-1, MIR10A, MIR133A1, MIR133B, MIR134, MIR199A1, MIR204, MIR499A, MSTN, PPARD, SOX15, ZNF609

Gene list: GOBP_REGULATION_OF_MYOBLAST_PROLIFERATION
regulation of myoblast proliferation
Exact source: GO:2000291
